Transcription factor: SIX6 (SIX homeobox 6)
Species: Homo sapiens
Database: ChEA3 tissue library, liver
Content: genes co-expressed with the factor in samples of this tissue

Co-expressed genes (300):
GDF6, RP11-272G22.2, VSX2, PRTG, RPS15AP9, RP6-29D12.3, RP11-538P18.1, RP11-147K6.2, AC092013.1, KRT8P4, RP11-191H23.1, RPL7P5, RP11-126D17.1, EEF1A1P15, RP11-93M12.1, RP11-313E4.1, RPL36AP6, COX5BP1, PGAM1P9, RPS23P7, RP11-560G2.2, RP11-214N15.5, AC099535.4, FAT3, RPS4XP17,
FTH1P5, RP11-697N18.1, RPSAP28, SAR1AP1, MTRNR2L4, KLRF2, FREM2, ELAVL2, SEPTIN7P8, UNC5C, PCDH9, GS1-590J6.2, RP11-204K16.1, RPL30P14, AC009413.2, AC068137.13, EEF1A1P17, RP11-3L10.2, TLL1, RP11-344H11.5, MYL6P2, RPS4XP21, AC006445.6, PCDH7, CCT4P1,
VDAC1P3, AP000641.1, RPL4P3, RP11-416L21.2, RP11-3L10.3, CTB-85P21.1, RP11-343B5.1, RP11-369G6.2, SUCLA2P3, RP11-229A12.2, EEF1A1P12, RP11-613H2.2, EEF1A1P16, RP11-305L7.5, EEF1A1P10, AC079305.5, WNT2B, RPSAP31, WWP1P1, RAD23BP2, RPS8P6, PAICSP2, CTD-2538A21.1, RP11-361A23.3, RP11-823P9.3,
EEF1A1P7, AP000619.6, RPL4P4, SHC1P1, RP11-87O11.1, FAT2, PTP4A1P2, RBM20, RPS3AP22, PGAM1P2, RPL34P33, VDAC1P10, DYNC2H1, SOX11, RP11-388B24.4, BTF3P7, RPS19P1, LRP1B, NPM1P43, AF131215.1, TNPO1P3, AC108039.1, MEIS2, MTRNR2L13, RP11-307I14.2,
COP1P1, FEN1P1, SLIT2, NOP56P2, KCNB2, AC092573.2, RIOK3P1, PCDHGB6, ANKRD45, RP11-508N12.3, SFTPB, RP11-44N17.2, OR13K1P, RP11-52I18.1, CLEC2A, RP11-753G20.2, MYH8, HNRNPH1P2, RPL17P20, RPL17P25, SFRP2, MTND4P1, WASF1, FTH1P2, SBF1P1,
LIN28A, ZNF208, CNGA2, RPL17P19, RPL10P1, CPLANE1, CNN2P10, NMU, WFDC12, CDV3P1, RP11-452K20.1, DPP3P1, RPSAP11, PLEKHG4B, OR56A1, EEF1B2P2, RP11-543B16.2, MYL1, EPHA4, GTF2F2P1, MEGF10, BMPR1A, ZNF714, BNIP3P24, NECAP1P1,
RP11-54P19.1, CTD-2122P11.1, OSBPL9P4, FAM216B, SNX6P1, DCBLD2, TBCAP2, RPS4XP6, SEMA3D, RP3-486I3.4, HAUS1P3, RP11-9J18.1, MEST, RPS4XP10, ZNF732, EEF1A1P29, SYNE2, OR13H1, DRP2, RPL17P51, OR5P3, TUBB8P6, CBX5, TGFB2, UBE2WP1,
RP11-296A18.5, ANKRD50, CTB-179I1.2, RP4-597J3.1, AC091813.2, RP11-524L6.2, HCN4, TPM1, BMP5, ZNF286A, FAM8A3P, PFN2, PAX6, RPL24P4, RP11-30M20.1, MTRNR2L6, SOD2P1, RP11-61D1.3, OR5M13P, TUBB2B, SMAD2, PCDHAC1, RP11-51O6.1, ATP2B3, NBEA,
NSD1, OR4H6P, NUP155, TENM3, RP11-232D9.4, DCLK3, NUCKS1, POTEJ, RP11-759L5.2, AC114755.4, RP13-313G19.2, CDH7, RP11-672L10.5, EDNRA, RP11-30K9.7, PDE3A, RBM22P1, MIB1, SCUBE3, CPAMD8, IKZF2, OR52L2P, RP11-215P8.1, VWC2L, PCDHB2,
SPSB4, ZNF772, ZNF43, RORB, FZD3, TUBB4BP7, SLC25A39P1, RANBP17, CYCSP48, C6orf118, NUFIP2, UBDP1, OR5T3, OR51D1, FMO11P, LRRN4, GRXCR1, TET1, RPL7AP38, USP17L22, OR10R1P, PTPN13, ATF7IP, CH17-223I5.1, AGGF1P4,
RP11-154D9.1, DUX4L18, RP11-32B5.5, AC062022.1, MYCLP2, AE000660.21, OR5P1P, HCFC2P1, TRPC4, CSRNP3, RP1-154J13.2, BX072566.1, SPATA31E2P, VN1R4, RP11-483E23.9, RESP18, FOCAD, RP11-367O10.1, OR4A19P, RPL32P35, RP4-551E13.2, RP11-77P16.1, RP11-275A14.1, IGLV3-7, GS1-115M3.4,
GARIN3, PGBD4P4, RP11-358N4.5, MTCYBP17, ZNF519, SLC17A6, RP11-633G11.1, PRR20C, RBMS3, RPA2P1, BECN1P2, CTD-2501O3.2, RP11-436P7.2, ZNF91, ALX1, LYPD6, FER, OR4A15, RP11-510P12.1, KRTAP13-1, ZBBX, TFAP2A, RP4-580O19.2, TAS2R9, PIK3C3
